# cholesterol-5,6-oxide hydrolase activity

Organism: Homo sapiens
Source: Gene Ontology annotations
Aspect: molecular function
Evidence codes: IEA electronic annotation; IMP mutant phenotype

Catalysis of the reactions: 5,6alpha-epoxy-5alpha-cholestan-3beta-ol + H2O = cholestane-3beta-5alpha,6beta-triol, and 5,6beta-epoxy-5beta-cholestan-3beta-ol + H2O = cholestane-3beta-5alpha,6beta-triol.

Genes annotated directly (2):
- EBP (EBP cholestenol delta-isomerase): enables, IMP PMID:20615952; IEA
- DHCR7 (7-dehydrocholesterol reductase): enables, IMP PMID:20615952

Identifier: GO:0033963
Parent terms: is a ether hydrolase activity
